# TG(20:3n6/18:3(9Z,12Z,15Z)/22:5(4Z,7Z,10Z,13Z,16Z))

Organism: Homo sapiens
Source: Harmonizome dataset HMDB Metabolites of Enzymes
Set type: metabolite
Association: protein-metabolite associations by manual literature curation
Measurement: association by literature curation

Genes (34):
PNLIP, LIPC, PNPLA3, CD36, APOC3, MOGAT1, CES1, CPT1A, PNPLA4, LIPG, PNLIPRP2, CPT2, APOA4, LPL, CPT1B, MTTP, DGAT1, MGLL, PLB1, LIPE, CETP, LIPA, LIPF, MOGAT3, DGAT2,
APOA5, APOA1, SLC27A1, APOE, CEL, APOB, PNLIPRP1, MOGAT2, P4HB

Link: http://www.hmdb.ca/metabolites/HMDB53933
